Organism: Xenopus laevis
Source: Alliance of Genome Resources disease annotations
Evidence codes: IEA electronic annotation

Associated genes (2):
- clcn4.L (chloride channel, voltage-sensitive 4 L homeolog): implicated via orthology, IEA based on CLCN4 (Hsa)
- clcn4.S (chloride channel, voltage-sensitive 4 S homeolog): implicated via orthology, IEA based on CLCN4 (Hsa)

Disease: Raynaud-Claes syndrome
A syndromic X-linked intellectual disability characterized by borderline to severe intellectual disability, impaired language development, and variable additional features including; behavioral problems, psychiatric disorders, seizures, progressive ataxia, brain abnormalities, and facial dysmorphisms that has material basis in heterozygous or hemizygous mutation in the CLCN4 gene on chromosome Xp22.2.
Identifier: DOID:0112060
Synonyms: CLCN4-RELATED CONDITION; CLCN4-RELATED DISORDER; CLCN4-RELATED X-LINKED INTELLECTUAL DISABILITY SYNDROME; INTELLECTUAL DISABILITY, X-LINKED 49; mental retardation, X-linked 15; mental retardation, X-linked 49
Parent terms: is a syndromic X-linked intellectual disability; is a X-linked dominant disease
